Compound: N,N'-Bis-(4-hexyl-phenyl)-guanidine
Species: Homo sapiens
Database: Probes & Drugs

Targets (8):
- GRIN2A (glutamate ionotropic receptor NMDA type subunit 2A): biochemical pActivity 5.11
- GRIN2C (glutamate ionotropic receptor NMDA type subunit 2C): biochemical pActivity 5.11
- GRIN2B (glutamate ionotropic receptor NMDA type subunit 2B): biochemical pActivity 5.11
- GRIN1 (glutamate ionotropic receptor NMDA type subunit 1): biochemical pActivity 5.11
- GRIN2D (glutamate ionotropic receptor NMDA type subunit 2D): biochemical pActivity 5.11
- GRIN3B (glutamate ionotropic receptor NMDA type subunit 3B): biochemical pActivity 5.11
- GRIN3A (glutamate ionotropic receptor NMDA type subunit 3A): biochemical pActivity 5.11
- SCN2A (sodium voltage-gated channel alpha subunit 2): biochemical pActivity 6.08
